Organism: Macaca mulatta
Source: Gene Ontology annotations
Aspect: biological process
Evidence codes: IEA electronic annotation

Genes annotated directly: involved in, IEA (4):
- LGALS3 (galectin 3)
- LOC100427967 (galectin-9)
- PRKD2 (protein kinase D2)
- LOC106993942 (galectin-9B)

Further genes annotated to more specific terms (16):
- PTCRA
- ST3GAL1 (ST3 beta-galactoside alpha-2,3-sialyltransferase 1)
- IDO1 (indoleamine 2,3-dioxygenase 1)
- BMP4 (bone morphogenetic protein 4)
- RIPK3 (receptor interacting serine/threonine kinase 3)
- ARG2 (arginase 2)
- CD274 (CD274 molecule)
- TP53 (tumor protein p53)
- PERP (p53 apoptosis effector related to PMP22)
- PRKCQ (protein kinase C theta)
- FADD (Fas associated via death domain)
- CCL5 (C-C motif chemokine ligand 5)
- PRELID1 (PRELI domain containing 1)
- PIP (prolactin induced protein)
- ZC3H8 (zinc finger CCCH-type containing 8)
- TSC22D3 (TSC22 domain family member 3)

GO term: regulation of T cell apoptotic process
Any process that modulates the occurrence or rate of T cell death by apoptotic process.
Identifier: GO:0070232
Synonyms: regulation of programmed cell death of T cells by apoptosis; regulation of T lymphocyte apoptosis; regulation of T-cell apoptosis; regulation of T-lymphocyte apoptosis
Parent terms: is a regulation of lymphocyte apoptotic process
Regulates: regulates T cell apoptotic process
Child terms with annotated genes: negative regulation of T cell apoptotic process (9); positive regulation of T cell apoptotic process (7); regulation of activation-induced cell death of T cells (3); regulation of thymocyte apoptotic process (4); regulation of activated CD8-positive, alpha-beta T cell apoptotic process (3)
